Set: carbohydrate binding
Species: Homo sapiens
Database: Harmonizome dataset GO Molecular Function Annotations 2015
Description: Interacting selectively and non-covalently with any carbohydrate, which includes monosaccharides, oligosaccharides and polysaccharides as well as substances derived from monosaccharides by reduction of the carbonyl group (alditols), by oxidation of one or more hydroxy groups to afford the corresponding aldehydes, ketones, or carboxylic acids, or by replacement of one or more hydroxy group(s) by a hydrogen atom. Cyclitols are generally not regarded as carbohydrates. (Gene Ontology, GO_0030246)
Link: http://amigo.geneontology.org/amigo/term/GO:0030246
Set type: molecular function

Genes (259):
ACR, ADGRL1, ADGRL2, ADGRL3, AGL, ALDOA, ALDOB, ALG13, ALKBH3, APCS, ASGR1, ASGR2, ATRN, ATRNL1, BCAN, BSG, CALR, CALR3, CANX, CD207, CD209, CD22, CD248, CD302, CD33,
CD34, CD69, CD72, CD93, CDIPT, CHI3L1, CHI3L2, CHIA, CHID1, CHODL, CLC, CLEC10A, CLEC11A, CLEC12A, CLEC12B, CLEC14A, CLEC17A, CLEC18A, CLEC18B, CLEC18C, CLEC1A, CLEC1B, CLEC2A, CLEC2B, CLEC2D,
CLEC2L, CLEC3A, CLEC3B, CLEC4A, CLEC4C, CLEC4D, CLEC4E, CLEC4F, CLEC4G, CLEC4M, CLEC5A, CLEC6A, CLEC7A, CLEC9A, CLECL1, CLN5, CNTN1, CNTN2, COLEC10, COLEC11, COLEC12, CRYBG1, CRYBG2, CRYBG3, DBH,
DCBLD1, DGCR2, DPM1, EGLN1, EGLN2, EGLN3, EMC7, ENDOU, ENG, ENPP1, ENPP2, ENPP3, EVA1C, FBP1, FBXO2, FBXO6, FCER2, FCN1, FCN2, FCN3, FREM1, FUCA1, FUCA2, FUOM, G6PD,
GAA, GAL3ST3, GALK1, GALM, GALNT1, GALNT10, GALNT11, GALNT12, GALNT13, GALNT14, GALNT15, GALNT16, GALNT17, GALNT18, GALNT2, GALNT3, GALNT5, GALNT6, GALNT7, GALNT8, GALNT9, GALNTL6, GANAB, GANC, GCK,
GCKR, GFPT1, GFPT2, GNPNAT1, GPCPD1, GPI, GRIFIN, GYG1, GYS1, HK2, IGF2R, IL2, ITLN1, ITLN2, KLRB1, KLRC1, KLRC2, KLRC3, KLRD1, KLRF1, KLRF2, KLRG1, KLRG2, KRT1, LAYN,
LGALS1, LGALS12, LGALS13, LGALS14, LGALS16, LGALS2, LGALS3, LGALS4, LGALS8, LGALS9, LGALS9B, LGALS9C, LGALSL, LMAN1, LMAN1L, LMAN2, LMAN2L, LOXL2, M6PR, MAG, MAN2A1, MAN2A2, MAN2B1, MAN2B2, MAN2C1,
MBL2, MGAM, MGAT2, MLEC, MRC1, MRC2, NCAN, NECTIN1, NOMO1, NOMO2, NOMO3, NPTX2, OGFOD1, OGFOD2, OGFOD3, OLR1, OS9, P3H1, P3H2, P3H3, P4HA1, P4HA2, P4HA3, P4HTM, PAM,
PFKL, PFKM, PGLS, PHYH, PKD1, PKD1L2, PKD1L3, PLA2R1, PLOD1, PLOD2, PLOD3, POC1B-GALNT4, PPP1R3F, PPP1R3G, PRG2, PRG3, PRG4, PRPS2, PTX3, PYGL, REG1A, REG1B, REG3A, REG3G, REG4,
RPIA, SBSPON, SELE, SELL, SELP, SFTPA1, SFTPA2, SFTPD, SI, SIGLEC1, SIGLEC10, SIGLEC11, SIGLEC12, SIGLEC14, SIGLEC5, SIGLEC6, SIGLEC7, SIGLEC8, SIGLEC9, SLC2A8, SORD, STBD1, SUSD2, TINAG, TINAGL1,
TMLHE, UAP1, UGP2, UPK1A, VCAN, VTN, ZG16, ZG16B, ZP3
